Organism: Homo sapiens
Source: ChEA3 tissue library, lung
Content: genes co-expressed with the factor in samples of this tissue

Co-expressed genes (300):
SNAI3, ZNF79, RHOH, DND1P1, GABPB1, RP11-95M15.2, BTG1, TAF3, CYTIP, IL2RG, DCAF1, ID2, CD96, PAXX, S1PR4, SYTL3, XCL1, TNPO1P1, HILPDA, ZNF408, SH2D2A, P2RY10, STAT4, CBLL1, PLEKHF1,
RPUSD2, TRBC1, PHF5AP1, MATK, TRGC1, XCL2, TBCC, ITGB7, TAF5, GATA3, KLRB1, DUSP2, SKAP1, RP11-409K20.7, KDM5A, CAMK4, CXCR6, ICOS, RLF, TOE1, SLC25A38, AL049758.2, ZNF699, CYFIP2, BORCS5,
CD247, ZNF296, CHST7, PIM2, RNF4, OXT, RAC2, IL21R, DNAAF2, SOCS1, ADA, TNFRSF4, IL2, PYHIN1, TNFSF8, TRBV3-2, TERF2IP, RAB39B, TRAF2, ZNF800, RELA, TSSK6, KRABD2, RASSF1, LCK,
PPP3CC, RP11-61L23.2, IP6K1, EIF3F, ZNF830, ACAP1, SELPLG, TRBC2, PVRIG, IL27RA, CD160, RP11-298A10.2, PIK3IP1, SETP10, PTGER2, GCNT7, FNBP1, ABHD14A, LIME1, TNFRSF18, AC125232.1, DIABLO, DEF6, KBTBD4, SLAMF1,
SLC61A1, KLHL28, RP11-348H3.2, OR1F2P, AC008694.2, PIM1, ADORA2A, DUSP10, IL2RB, PITPNC1, B3GALNT2, PNRC1, TRAT1, RP11-383F6.1, NSMCE3, HSPA8P20, RP11-23J18.1, GPR171, PRKX, KLRC4, CD6, GNG2, RPL21P136, BLOC1S4, HERPUD2,
FYN, AC108868.3, B4GALT3, RBM48, CD69, STK17A, PRADC1P1, RP11-572P18.1, TRGV9, UBE2D2, TOMM20P2, FBXO42, PRF1, CXCR4, BATF, CORO7, ATG4D, BBX, MCUB, CTC-432M15.3, CLEC2B, CD3E, EOMES, CREM, GPKOW,
LY9, DDIT4, ZNF250, SLC25A38P1, SCML4, ZNF398, RPL31P61, RNF7, RNF34, LTB, TDP1, PTPRCAP, SNX20, NCR3, CYCSP25, TOX, TRBV7-9, PTPN4, WDR33, CD2, RP3-486D24.1, TRGC2, EIF3KP2, CCR8, FKBP11,
GAPDHP42, RNF126, ABHD17B, TPI1, VDAC1P11, HMGN2P47, PEBP1P3, FCMR, GGNBP2, TRAC, RPS26P54, HSFY4P, BUB3, LEPROTL1, PDCL3P7, PTGER4, ARID5A, TBC1D10A, GZMM, CYCSP1, GYPC, DDX3P2, RP4-800M22.1, ZRSR2, HMGN1P28,
PHF20, ORAI1, TRAV1-1, PTPN7, H2AC25, CDC14A, RP11-322E11.1, RPL29P3, CYCSP27, DAXX, RP11-402L5.2, KMT2E, NELL2, GAL3ST2, ALDOC, KLRK1, RBM14, EIF4A1P4, TRBV7-2, IL22, AOAH, SIAH2, RP11-478C6.2, CRTAM, CD7,
RORA, ZGPAT, RP11-244H3.4, JAKMIP1, TBCCD1, CFL1P3, CCSER2, ZNF564, CHCHD4P4, TOPORS, CYCSP42, NKG7, GAPDHP15, CST7, TRAJ48, RP11-89K10.2, GZMH, CRLF3, AC016739.2, IKZF1, RASSF5, YJU2B, ZNF420, ISG20, ZNF586,
GIMAP1-GIMAP5, AC004980.7, LPXN, CD5, PDE4B, INPP5D, RASAL3, TCF7, CCNH, RP11-184B22.2, TRMO, ZNF668, SH2D1A, SS18L2, AKR7A2, ADGRG5, ABT1, AC138645.2, SP140, RP11-665C16.1, TBX21, RSBN1, IL12RB2, ZNF654, NHERF1,
GPR25, SPATA2L, ZNF410, RP11-271K11.6, PRR7, DCP1B, CALHM2, C2orf42, RP11-8J9.5, HNRNPC, MRPL53P1, LSP1, THEMIS, SIT1, ARF6, TRGV7, CBLB, TSEN54, PRDM1, MED30, MAP4K1, RPS6P25, GFI1, C21orf91, GZMB

Transcription factor: ZNF324 (zinc finger protein 324)
